Disease: hydroxyprolinemia
Species: Rattus norvegicus
Database: Rat Genome Database disease ontology annotations
Description: An amino acid metabolic disorder that is characterized by elevated hydroxyproline levels, caused by a deficiency of the hydroxyproline oxidase enzyme resulting in deficient degradation of hydroxyproline, and that has material basis in homozygous or compound heterozygous mutation in the proline dehydrogenase-2 (PRODH2) gene on chromosome 19q13.
Identifier: DOID:0051100
Synonyms: 4-Hydroxy-L-Proline Oxidase Deficiency
Parent terms: is a autosomal recessive disease; is a amino acid metabolic disorder
Evidence codes: ISO sequence orthology

Genes annotated directly (1):
- Prodh2 (proline dehydrogenase 2): ISO from ClinVar; ISO from OMIM
